Organism: Caenorhabditis elegans
Source: Alliance of Genome Resources disease annotations
Evidence codes: IEA electronic annotation

Associated genes (43):
- cyp-35B1 (CYtochrome P450 family): marker via orthology, IEA based on CYP2E1 (Hsa)
- cyp-35A2 (CYtochrome P450 family): marker via orthology, IEA based on CYP2E1 (Hsa)
- cyp-34A2 (CYtochrome P450 family): marker via orthology, IEA based on CYP2E1 (Hsa)
- cyp-35B3 (CYtochrome P450 family): marker via orthology, IEA based on CYP2E1 (Hsa)
- cyp-35A3 (CYtochrome P450 family): marker via orthology, IEA based on CYP2E1 (Hsa)
- cyp-34A10 (CYtochrome P450 family): marker via orthology, IEA based on CYP2E1 (Hsa)
- cyp-35A1 (CYtochrome P450 family): marker via orthology, IEA based on CYP2E1 (Hsa)
- W01A11.1 (Epoxide hydrolase;Microsomal epoxide hydrolase): implicated via orthology, IEA based on EPHX1 (Hsa)
- cyp-35C1 (CYtochrome P450 family): marker via orthology, IEA based on CYP2E1 (Hsa)
- cyp-33C1 (CYtochrome P450 family): marker via orthology, IEA based on CYP2E1 (Hsa)
- cyp-33D1 (CYtochrome P450 family): marker via orthology, IEA based on CYP2E1 (Hsa)
- cyp-34A1 (CYtochrome P450 family): marker via orthology, IEA based on CYP2E1 (Hsa)
- cyp-35A5 (CYtochrome P450 family): marker via orthology, IEA based on CYP2E1 (Hsa)
- cyp-35A4 (CYtochrome P450 family): marker via orthology, IEA based on CYP2E1 (Hsa)
- cyp-33B1 (CYtochrome P450 family): marker via orthology, IEA based on CYP2E1 (Hsa)
- cht-1 (putative endochitinase): implicated via orthology, IEA based on CHIT1 (Hsa)
- cyp-35D1 (putative cytochrome P450 cyp-35D1): marker via orthology, IEA based on CYP2E1 (Hsa)
- cyp-33A1 (CYtochrome P450 family): marker via orthology, IEA based on CYP2E1 (Hsa)
- cyp-33D3 (CYtochrome P450 family): marker via orthology, IEA based on CYP2E1 (Hsa)
- cyp-34A7 (CYtochrome P450 family): marker via orthology, IEA based on CYP2E1 (Hsa)
- dach-1 (CYtochrome P450 family): marker via orthology, IEA based on CYP2E1 (Hsa)
- cyp-33C11 (CYtochrome P450 family): marker via orthology, IEA based on CYP2E1 (Hsa)
- cyp-33C3 (CYtochrome P450 family): marker via orthology, IEA based on CYP2E1 (Hsa)
- cyp-34A8 (CYtochrome P450 family): marker via orthology, IEA based on CYP2E1 (Hsa)
- gst-23 (Glutathione S-transferase): implicated via orthology, IEA based on GSTM1 (Hsa)
- cyp-33E1 (CYtochrome P450 family): marker via orthology, IEA based on CYP2E1 (Hsa)
- cyp-34A9 (CYtochrome P450 family): marker via orthology, IEA based on CYP2E1 (Hsa)
- cyp-23A1 (CYtochrome P450 family): marker via orthology, IEA based on CYP2E1 (Hsa)
- cyp-33C12 (CYtochrome P450 family): marker via orthology, IEA based on CYP2E1 (Hsa)
- cyp-33C7 (CYtochrome P450 family): marker via orthology, IEA based on CYP2E1 (Hsa)
- cyp-34A5 (CYtochrome P450 family): marker via orthology, IEA based on CYP2E1 (Hsa)
- cyp-33C6 (CYtochrome P450 family): marker via orthology, IEA based on CYP2E1 (Hsa)
- cyp-33C4 (CYtochrome P450 family): marker via orthology, IEA based on CYP2E1 (Hsa)
- gst-10 (Glutathione S-transferase P 10;glutathione transferase): implicated via orthology, IEA based on GSTM1 (Hsa)
- cyp-33C5 (CYtochrome P450 family): marker via orthology, IEA based on CYP2E1 (Hsa)
- cyp-33C8 (CYtochrome P450 family): marker via orthology, IEA based on CYP2E1 (Hsa)
- C45B11.6 (Epoxide hydrolase): implicated via orthology, IEA based on EPHX1 (Hsa)
- cyp-36A1 (putative cytochrome P450 CYP36A1): marker via orthology, IEA based on CYP2E1 (Hsa)
- cyp-35B2 (CYtochrome P450 family): marker via orthology, IEA based on CYP2E1 (Hsa)
- cyp-33C2 (CYtochrome P450 family): marker via orthology, IEA based on CYP2E1 (Hsa)
- cyp-34A6 (CYtochrome P450 family): marker via orthology, IEA based on CYP2E1 (Hsa)
- cyp-33C9 (CYtochrome P450 family): marker via orthology, IEA based on CYP2E1 (Hsa)
- cyp-33E2 (CYtochrome P450 family): marker via orthology, IEA based on CYP2E1 (Hsa)

Disease: asbestosis
A pneumoconiosis caused by inhalation and retention of asbestos fibers.
Identifier: DOID:10320
Synonyms: Asbestoses; Idiopathic Interstitial Pneumonitis - from Asbestos Exposure; Pulmonary Fibrosis - from Asbestos Exposure
Parent terms: is a pneumoconiosis
